SLC6A3 (Homo sapiens): relations recorded in curated interaction databases

SLC6A3 interacts with CAMK2A (BioGRID) [PMID 22514303]; CUL1 (BioGRID) [PMID 34709416]; DRD2 (IntAct/HPRD) [PMID 17380124]; EPN1 (BioGRID) [PMID 16885233]; EPS15 (BioGRID) [PMID 16885233]; FBXL2 (BioGRID) [PMID 34709416]; GPR37 (IntAct/DIP) [PMID 17519329]; MTNR1A (IntAct/BioGRID) [PMID 26514267]; NEDD4 (BioGRID) [PMID 16885233, 20051513]; PGRMC1 (BioGRID) [PMID 34709416]; PGRMC2 (BioGRID) [PMID 34709416]; PICK1 (IntAct/BioGRID/HPRD) [PMID 11343649]; PRKAA1 (BioGRID) [PMID 31900314]; PRKN (BioGRID) [PMID 15492001]; RACK1 (BIND/HPRD) [PMID 15202772]; RIT2 (IntAct) [PMID 21957239]; SLC18A2 (BioGRID) [PMID 19357284]; SLC3A2 (BioGRID) [PMID 34709416]; SNCA (BIND/IntAct/BioGRID/HPRD) [PMID 11292651, 12672538, 14550771, 14756560, 16216085, 22163275]; SNTA1 (BioGRID) [PMID 15123239]; STX1A (BIND/BioGRID/HPRD) [PMID 15202772, 18617632, 25774383]; SYNGR3 (BioGRID) [PMID 19357284]; TGFB1I1 (BioGRID/HPRD) [PMID 12177201]; TPPP (IntAct) [PMID 21182589]; TUBA1B (BioGRID) [PMID 16216085].
SLC6A3 interacts with TUBB1 (BioGRID) [PMID 16216085]; WLS (IntAct) [PMID 28734904, 31286866].